Organism: Homo sapiens
Source: Enrichr library Rummagene transcription factors
Set type: gene sets mined from supplementary tables of open-access papers
Resource: https://rummagene.com/

Genes (13):
- AJUBA (ajuba LIM protein)
- B2M (beta-2-microglobulin)
- FNDC3A (fibronectin type III domain containing 3A)
- KLF12 (KLF transcription factor 12)
- LYST (lysosomal trafficking regulator)
- MEX3D (mex-3 RNA binding family member D)
- PLEKHA3 (pleckstrin homology domain containing A3)
- SLC30A7 (solute carrier family 30 member 7)
- SLC9A2 (solute carrier family 9 member A2)
- STAT3 (signal transducer and activator of transcription 3)
- TNKS2 (tankyrase 2)
- ZBTB33 (zinc finger and BTB domain containing 33)
- ZBTB44 (zinc finger and BTB domain containing 44)

Gene list: PMC3369932-pgen.1002751.s015.pdf-0-E2F2 E2F2
Study: PMC3369932
